RDH10 (Homo sapiens): relations recorded in MSigDB transcription factor motif sets

RDH10 has its expression controlled by EN1; FOXO4; GTF3A; IRF7; MAZ; NRF1; REPIN1; SMAD1; SOX9; SP1; TCF3.